GO Biological Process Annotations 2023
Organism: Homo sapiens
Source: Harmonizome
curated annotations of genes with biological processes

L-glutamate import across plasma membrane: SLC1A1, SLC1A2, SLC1A3, SLC1A6
negative regulation of chondrocyte proliferation: BMPR1B, BMPR2, CCN3
  Any process that stops, prevents, or reduces the frequency, rate or extent of the multiplication or reproduction of chondrocytes by cell division, resulting in the expansion of their population. A chondrocyte is a polymorphic cell that forms cartilage. (Gene Ontology, GO_1902731)
positive regulation of arachidonic acid secretion: AVPR1B, PLA2G10, PLA2R1
  Any process that increases the rate, frequency, or extent of arachidonic acid secretion, the controlled release of arachidonic acid from a cell or a tissue. (Gene Ontology, GO_0090238)
N-terminal peptidyl-aspartic acid acetylation: NAA20, NAA80
platelet maturation: SLFN14
negative regulation of complement-dependent cytotoxicity: CR1, IL13, IL4
  Any process that stops, prevents or reduces the frequency, rate or extent of complement-dependent cytotoxicity. (Gene Ontology, GO_1903660)
negative regulation of antigen processing and presentation of peptide or polysaccharide antigen via MHC class II: HLA-DOA, HLA-DOB, THBS1
  Any process that stops, prevents, or reduces the frequency, rate, or extent of antigen processing and presentation of antigen (peptide or polysaccharide) via MHC class II. (Gene Ontology, GO_0002581)
histone H3-K4 trimethylation: KMT2A, NFYA, NFYB, NFYC, PRDM7
  The modification of histone H3 by addition of three methyl groups to lysine at position 4 of the histone. (Gene Ontology, GO_0080182)
positive regulation of antigen processing and presentation of peptide or polysaccharide antigen via MHC class II: PYCARD, TREM2
  Any process that activates or increases the frequency, rate, or extent of antigen processing and presentation of antigen (peptide or polysaccharide) via MHC class II. (Gene Ontology, GO_0002582)
regulation of ribosome biogenesis: MALSU1, METTL18, USP16
  Any process that modulates the rate, frequency or extent of ribosome biogenesis. Ribosome biogenesis is the cellular process that results in the biosynthesis of constituent macromolecules, assembly, and arrangement of constituent parts of ribosome subunits. (Gene Ontology, GO_0090069)
5'-adenylyl sulfate transmembrane transport: SLC35B2, SLC35B3
chorio-allantoic fusion: BMP5, BMP7, WNT7B
  The cell-cell adhesion process in which the cells of the chorion fuse to the cells of the allantois. (Gene Ontology, GO_0060710)
L-methionine salvage from methylthioadenosine: ADI1, APIP, ENOPH1, MRI1, MTAP
  The generation of L-methionine (2-amino-4-(methylthio)butanoic acid) from methylthioadenosine. (Gene Ontology, GO_0019509)
regulation of nerve growth factor receptor activity: CAV3
  Any process that modulates the frequency, rate or extent of the activity of the nerve growth factor (NGF) receptor. (Gene Ontology, GO_0051394)
basement membrane disassembly: CMA1, CTSS, HPN
  The controlled breakdown of the basement membrane in the context of a normal process such as imaginal disc eversion. (Gene Ontology, GO_0034769)
enteroendocrine cell differentiation: INSM1, LOC105371045, NEUROD1, PDX1, RFX6
  The process in which a relatively unspecialized cell acquires specialized structural and/or functional features of an enteroendocrine cell. Enteroendocrine cells are hormonally active epithelial cells in the gut that constitute the diffuse neuroendocrine system. (Gene Ontology, GO_0035883)
postsynaptic density assembly: NLGN2, NRXN1, NRXN2, PTEN, SHANK3, ZDHHC12
  The aggregation, arrangement and bonding together of a set of components to form a postsynaptic density, a region that lies adjacent to the cytoplasmic face of the postsynaptic membrane at excitatory synapse. (Gene Ontology, GO_0097107)
malate-aspartate shuttle: SLC25A12, SLC25A13, SLC25A18, SLC25A22
  The process of transferring reducing equivalents from the cytosol into the mitochondria; NADH is used to synthesise malate in the cytosol; this compound is then transported into the mitochondria where it is converted to oxaloacetate using NADH, the oxaloacetate reacts with gluamate to form aspartate, and the aspartate then returns to the cytosol to complete the cycle. (Gene Ontology, GO_0043490)
positive regulation of ureter smooth muscle cell differentiation: SHH
  Any process that activates or increases the frequency, rate or extent of ureter smooth muscle cell differentiation. (Gene Ontology, GO_2000063)
positive regulation of brain-derived neurotrophic factor receptor signaling pathway: BDNF, SLC2A4
pentose metabolic process: DCXR, FGGY, G6PD, RPIA, XYLB
  The chemical reactions and pathways involving a pentose, any monosaccharide with a chain of five carbon atoms in the molecule. (Gene Ontology, GO_0019321)
cornified envelope assembly: DMKN, STX2, STX4, UGCG
nicotinate transport: SLC22A13, SLC5A8
  The directed movement of a nicotinateacetate into, out of or within a cell, or between cells, by means of some agent such as a transporter or pore. (Gene Ontology, GO_2001142)
intestinal hexose absorption: SLC2A5, SLC5A1
protein targeting to vacuole involved in autophagy: CLU, HSPA8, IRGM, LAMP2, SMURF1, SQSTM1
monocyte extravasation: JAML, CCR2, PECAM1, SIRPA
  The migration of a monocyte from the blood vessels into the surrounding tissue. (Gene Ontology, GO_0035696)
regulation of RNA-dependent RNA polymerase activity: EIF4A2
  Any process that modulates the frequency, rate or extent of RNA-directed RNA polymerase activity. (Gene Ontology, GO_1900259)
positive regulation of transcription from RNA polymerase II promoter by glucose: FOXA2, USF1, USF2
  Any process involving glucose that activates or increases the rate of transcription from an RNA polymerase II promoter. (Gene Ontology, GO_0000432)
negative regulation of phospholipase C-activating G protein-coupled receptor signaling pathway: BICD1
  Any process that stops, prevents or reduces the frequency, rate or extent of phospholipase C-activating G-protein coupled receptor signaling pathway. (Gene Ontology, GO_1900737)
G protein-coupled purinergic receptor signaling pathway: ADORA2A, ADORA3, GNAI2
  The series of molecular signals generated as a consequence of a receptor binding to an extracellular purine or purine derivative and transmitting the signal to a heterotrimeric G-protein complex to initiate a change in cell activity. (Gene Ontology, GO_0035588)
